Transcription factor: ZNF319 (zinc finger protein 319)
Species: Homo sapiens
Database: ChEA3 tissue library, muscle
Content: genes co-expressed with the factor in samples of this tissue

Co-expressed genes (300):
TBC1D25, FIZ1, HGH1, TOLLIP, ZNF777, CNPPD1, IRF2BP1, INTS15, GSK3A, C11orf68, AGPAT1, AKT1S1, EVI5L, UBALD1, VPS37C, PSKH1, RFNG, ABCD1, ZC3H3, LRRC14, SCAF1, FAM234A, PEX14, MED16, CCDC106,
GNA11, ZFAND3, FBXL15, SLC35A4, ARL8A, MUL1, CHMP4B, CLPTM1, RBM42, THAP8, DDX28, HSPBP1, MAP1S, RAB11B, MCAT, TPRN, CTF1, EEFSEC, FBRS, SHARPIN, KIAA2013, SAC3D1, SRF, PPP6R1, TSR3,
ABHD8, TAB1, SLC33A2, ZSWIM9, PTPA, TMUB1, USP20, ATG9A, TAF6, ZER1, ZFTRAF1, PIP4P1, C8orf82, CDIP1, CTU2, MLST8, UBQLN2, RNF208, PKN1, TBL3, ANAPC2, SCYL1, RAB40C, RNPEPL1, RRAGA,
NAXD, ABHD17A, DOHH, ZNF579, TMEM203, SPATA2, PAOX, MPND, TMEM129, LRP3, TELO2, TMEM109, MAP1LC3A, MAP2K2, ACTMAP, ZNF787, ULK1, NAPA, CDK11B, ZNF865, TSPAN17, PPDPF, GIT1, FKRP, SH3BP5L,
CHMP1A, PPP2R5B, INTS5, RXRB, CCDC22, UBE2J2, MARK4, FLOT2, HMBS, TMEM250, ANTKMT, SCAMP3, GLI4, SP2, ZFYVE19, FLYWCH2, BTBD2, ZBTB42, CDC34, TAF6L, REXO4, CUEDC2, CCDC71, TPRG1L, CHMP6,
UBL7, ZBTB45, CLPP, THEM6, HSF1, NHLRC1, R3HDM4, POMGNT2, TUSC2, RALY, SSNA1, DNAJC4, DNAJC11, DNAJB2, ZFPL1, ATP6V0C, ZDHHC5, TICAM1, C1orf56, ZNF358, EMD, BAG6, COASY, TEX261, SDR39U1,
RNF167, FRS3, SGTA, ZNF408, MGRN1, MLLT1, POLR2E, VEGFB, UPF1, FHIP2B, SZRD1, FLOT1, GMEB2, BORCS6, NAA80, BCAT2, RING1, BAK1, MRPL12, ASCC2, CAPN1, F8A1, MBD3, MIGA2, RAB7A,
VAMP2, WBP2, TMEM222, TIMM29, CRTC2, GDF1, SDHAF1, PIGZ, BRPF3, PMVK, NPRL3, CERS1, GET4, SYVN1, MEPCE, ATP6V0D1, KPTN, REPIN1, MRPL4, DGCR6L, CIZ1, REXO1, MYPOP, FZR1, SLC2A4RG,
METTL26, TESK1, FBXL6, NCBP2AS2, TBC1D10B, PI4KB, CABLES2, RPUSD1, ZNF282, WIZ, SRP68, FPGS, COMTD1, TMEM86B, ZNF598, CISD3, ZDHHC8, GPAA1, TST, SURF1, TSSC4, RABGGTA, SCRIB, TSR2, VPS39,
TMED1, SARS2, CCDC92, NR2F6, LYPLA2, FBRSL1, PEX10, UCK1, LRFN3, VAC14, CTDSP1, TMEM259, FASTK, DLST, POLRMT, YTHDF1, ZNF574, DCAF15, BCKDK, TCEA2, CDK16, MUS81, ZNF764, PTGES2, FAM89B,
MBD1, CSNK1D, MRM1, BCL7B, ERAL1, GTF3C5, CHADL, PARS2, PRCC, URM1, PLPPR2, NUCB1, PIAS4, GTPBP6, GRK2, MIIP, MED25, CITED4, TLE5, PCIF1, DNAJC30, ZNF384, KCTD2, PHF1, IDH3G,
TUSC1, PHETA1, ARMC7, EMC6, ZNF517, NLRX1, CASKIN2, APBB1, CRTC1, CUEDC1, GORASP1, WDR24, CPTP, TIGD5, FO538757.1, MAP1LC3B, USP21, NR1H2, PSMF1, DNPEP, ADAMTSL5, B4GALT2, MRPL10, CHERP, TMEM185B
